Disease: mixed glioma
Species: Homo sapiens
Database: Alliance of Genome Resources disease annotations
Identifier: DOID:5076
Synonyms: mixed gliomas; mixed neuroglial tumor
Parent terms: is a high grade glioma
Evidence codes: IAGP association of genotype and phenotype

Associated genes (1):
- RTEL1 (regulator of telomere elongation helicase 1): implicated, IAGP PMID:30462709
